Disease: choreaacanthocytosis
Species: Caenorhabditis elegans
Database: Alliance of Genome Resources disease annotations
Description: A neuroacanthocytosis characterized by progressive neurodegeneration and red cell acanthocytosis, with onset in the third to fifth decade of life and has material basis in homozygous or compound heterozygous mutation in the VPS13A gene, which encodes chorein, on chromosome 9q21.
Identifier: DOID:0050766
Synonyms: CHAC; chorea acanthocytosis; chorea acanthocytosis syndrome; choreo-acanthocytosis; choreoacanthocytosis; Levine-Critchley syndrome
Parent terms: is a autosomal recessive disease; is a neuroacanthocytosis
Evidence codes: IEA electronic annotation

Associated genes (1):
- vps-13A (Vacuolar protein sorting-associated protein 13): implicated via orthology, IEA based on VPS13 (Sce), VPS13A (Hsa), Vps13 (Dme), Vps13a (Mmu)
